Disease: Macular Degeneration, Age-Related, 1
Species: Homo sapiens
Database: DisGeNET, curated associations
UMLS: C1864205
Class: Disease or Syndrome

Associated genes (4):
- HMCN1 (hemicentin 1): score 0.60; CTD, UNIPROT; 1 papers
- CFHR3 (complement factor H related 3): score 0.40; CTD; 0 papers
- APOE (apolipoprotein E): score 0.30; CTD; 0 papers
- CFHR1 (complement factor H related 1): score 0.30; CTD; 0 papers
